Disease: retinitis pigmentosa 89
Species: Mus musculus
Database: Alliance of Genome Resources disease annotations
Description: A retinitis pigmentosa characterized by onset of retinitis pigmentosa in the first decade of life and additional features of ciliopathy that has material basis in heterozygous mutation in the KIF3B gene on chromosome 20q11.21.
Identifier: DOID:0112146
Synonyms: RP89
Parent terms: is a autosomal dominant disease; is a retinitis pigmentosa
Evidence codes: IEA electronic annotation

Associated genes (1):
- Kif3b (kinesin family member 3B): implicated via orthology, IEA based on KIF3B (Hsa)
